Organism: Homo sapiens
Source: Harmonizome dataset Heiser et al., PNAS, 2011 Cell Line Gene Expression Profiles (part 1 of 2)
Set type: cell line
Association: gene-cell line associations by differential expression of gene across cell lines
Measurement: gene expression by microarray

High expression (1622):
EVI2A LRRN1 PRUNE2 EPHA5 TMEFF2 ENOX1 LAYN ERICH1 MSTN FSTL5 KCTD4 NTNG2 CHRDL1 NRG1 SPON2 SNTG1 LUZP2 ABI3BP LUM TRIM46 KCNIP1 CXCL5 MSC LRCH2 APLN
TRPC4 NXPH2 TENT5A CAMK4 STAM PDE1C GPR85 SYT11 CD70 BST1 THBS2 SIM1 VGLL3 LINGO2 LONP1 OR5T3 MGAT4C PDE7B POSTN EHD4 EPHA3 SLITRK5 FOXG1 FGF12 NLGN2
ASXL1 ERCC2 PCDH9 CPT1C HTR1B UAP1 AVEN PLTP PMP2 WNK3 KYAT1 LEPROTL1 GTF2E2 DLG4 ALPK2 COL1A2 CCDC80 DIO3 COL5A2 LHFPL6 TMEM47 KIRREL2 LENG8 ANKFY1 TXNDC15
ZNF281 GNB3 STX1B FMR1 MX2 TIPE1 ZFHX4 PSG2 HACD1 FSD1 STK4 ELP3 NICN1 ITGB1BP2 GPRASP2 OTX1 CNTNAP1 PRR16 FGF2 ROBO1 SLC9A6 MED11 PHYHIPL CLCN6 MMP3
C1GALT1C1 CEP250 CDCA2 CIC PLOD2 BMP2K LOXL2 KCNIP4 BMPER ARRB2 TCF4 PBK ARHGEF10 TRNT1 CD99L2 CFL2 GYPC SAP18 CENPI MTMR9 IL31RA ARHGAP17 PTTG1IP NFKB2 SERPINH1
OVCH2 B9D2 PCM1 ODF2L CITED2 HPSE DPF3 PLEKHG2 POGLUT2 TMEM107 LATS2 BDKRB1 CDKN2C NSDHL PMS1 OLFML2A PHF23 MARCHF3 ICAM5 STAC BCORL1 NEK7 CDH11 CYB5R4 IFT88
TPM1 LHFPL2 CDH6 SMAD6 MED31 EFNB3 CAMK1 SLC26A10P TM9SF4 JAM2 MFAP1 LRRC7 USP28 ERLIN1 POLR3D TBCEL MOSPD1 TRAPPC1 NECTIN3 AIFM1 PPP2R2A ANK1 MYH10 COX15 IL4I1
ARL10 GLA ARSB LOX CCDC102A SLC25A14 TP53 BIN3 KCNH1 CHST7 OR5B12 HEXB ARHGAP42 PHF6 ACAT1 INSL5 TPP1 MYH15 CTNS FGF10 SRR RAB32 HOXC8 LIPI RDX
PPM1M FIGN POFUT2 ESCO2 PFAS TLE4 NRBP2 CPNE1 RTL8A INTS9 PABIR2 GNG11 BMP5 HTR2A MAP3K14 OR5D14 SLC2A3 FGF1 PFDN1 GLT8D1 STMN1 TERF2 DVL2 MNS1 ARSJ
OR6N1 SLC25A43 TRPC3 CD274 CYP27C1 NEDD4 EXOSC8 DSEL COL4A5 TMEM43 DYNC1H1 WDR76 PTX3 SIRPB1 TMED1 MAP3K15 ZDHHC15 SCG2 THY1 TBX18 SIRPD SFRP2 DENND2A IL13RA2 INA
RSPO3 TBX15 NTRK3 COL3A1 ADAMTSL1 EFEMP2 RNF182 SAT2 EDEM2 CUL4B GJA1 SLFN11 RPA1 SAFB2 B3GALT1 CPNE7 UTP14A CNTROB TOR1A TP53BP1 CPA3 TPK1 COL5A1 HMOX1 FZD2
LGALS2 HSPH1 CD2BP2 SSBP4 CACHD1 OGG1 ZFPM2 MAPK7 TOR1B CDON CFH ERCC6L GPR32 RRAGC ERBIN COL1A1 FSTL1 ERF UBE2V2 RFLNB CD83 PRAF2 MAP3K12 EYA1 TSC22D2
TGFB1I1 RNGTT POLA1 KCNB1 HBEGF ADAMTS6 DHDDS FUZ NLN IPO11 MED8 TSPYL2 KIAA0753 IL10RB TBXA2R GABBR2 USP11 GDNF CNOT7 MID1 ALCAM SLC17A7 CEP55 REEP2 P3H2
MYBL1 TRO CSPP1 PTPN23 TOP3A APOBEC2 DPYSL2 TBC1D25 ZDHHC2 TRIM9 DCT SLC25A37 RECK ZRANB2 GPR162 SLC16A13 WNT5B ADGRL2 YWHAB SMG6 SHOX2 MRPL37 BDNF CRISPLD2 PLPP1
ITSN1 VPS37A CAMK2D CEND1 OGA THAP10 VGF MMP16 OR2G3 PTGER4 MALT1 CHRM2 KHDRBS1 STXBP1 TMEM158 PCID2 SPNS1 ZNF317 FAM81A STXBP5 PAGE4 ZNF449 PAWR CDKN2A RASGRF2
IL11RA INHBA RNF113A PPP2CB PIK3CD CDC25B KCNAB3 NONO TXNDC17 MEIS2 P4HA1 OGFRL1 PRPF8 MRM3 CUL4A STT3A RTL8C IL6 TLCD5 SEPTIN6 CYYR1 CD320 GABARAP RANGRF TAGLN
PDE4A SLC16A2 ALAS1 PTPRH GFRA1 VPS53 NCOR1 LACTB NEIL2 NRSN2 ZNF788P PMCH NUMBL GPR180 RAP2A TIPIN GALNS NACA2 GLOD4 DZIP3 GEMIN4 ATRNL1 MCOLN3 MYO1C HTATSF1
MMP14 TMLHE RABEPK CD163 FGFRL1 FAT4 RAB3IL1 EEF1AKMT1 CCDC15 B3GALT2 NKRF PCYT1B IL1RAP POU4F1 HMBOX1 MCPH1 MPHOSPH8 CNTN5 PNN ITGA10 TGIF2 RSPO2 CTNNA2 SIRAL1 PLCL1
ZNF667 MMP1 ADAMTS5 ARHGAP6 GPC6 HOOK3 ANK2 MRPS27 SLC39A14 RP2 SPECC1 NPHP3 EMP3 DNASE2 NFATC4 CCN2 SUSD5 KATNAL1 KCTD9 ADAMTS1 LZTFL1 PLEKHO1 TRIM8 PSG11 TTK
MOXD1 FXYD1 EXTL3 FLNA SLC38A6 ZMYM3 SLC4A7 MCM8 UPF3B CCDC25 WDR81 KLF12 USP22 SMCR8 KCNK2 GLIS3 NMT2 ZNF556 POFUT4 PARP15 FANCB MAST1 TXLNA BCAR1 ZIC2
TNPO1 SGTB CPAP OR51F2 HEPACAM CNTN4 ZDHHC9 PLD2 EBI3 LIMD1 CALR FLRT2 ELAVL1 ADM HABP4 CUTC TPP2 SYCP2L DEFB128 CSTL1 ASB5 GGH FLCN KPNA3 ERCC6
CDC16 SNAPC2 BNIP3L PIGL ANXA5 ACYP1 VBP1 SLC25A35 RBMX2 TCEAL2 MSR1 DACT1 SPC24 IRF3 ST6GALNAC3 GRAMD2B S100PBP GINS1 PRRT2 TPM2 TMEM59L RFXAP PRR3 NNMT ASPHD1
ARPC4 TMEM88 VPS26C RWDD2B VAMP3 THBS3 TNRC6A FBN1 XPO4 ACTC1 SIRT1 PPM1H RBPMS2 TAFA1 CXCL6 MGAT2 HMGN2 SLITRK4 JCHAIN EPSTI1 PDS5B CAVIN1 COX10 SLC7A7 ADGRB2
IL13RA1 NPFFR2 MERTK SLC8A1 OGDHL PTPRS MYL9 ADAMTS10 SDF4 DHFR2 TMSB10 VCL SPARC GLIPR1 LAMC1 BICC1 CSE1L OCRL ABL1 PLOD1 KIF5B TM6SF1 STARD13 INHBE ARMCX3
MPI PLAC8 SCO1 FOXP2 KIF11 PIAS2 POFUT1 PIP4K2A PPP3CC MYBBP1A PLK2 CNNM2 OR5P3 HCFC1 TBC1D8B ZCCHC13 GALNT2 SPG7 TSSK3 ATP2B1 RBM6 CDH20 GLI1 WRN LTBP4
LDOC1 OR5P2 NRXN3 GGA2 CARD8 DERL2 CCNB1 MRPL46 DIAPH2 RBM7 LHX2 ITGB1 PNPLA6 SERPINE2 LMO4 UROD OXTR KCNJ14 ADAMTS2 SAMD4A AXL LRFN5 PLAA CDKN2B CFHR1
FOXL2 ANPEP MPDU1 RCBTB2 TXNDC12 UBE2A OR56A4 RAB3B AURKB PITPNA FGF5 P4HA3 PCDH18 EBF1 ZFP28 GRID2 CCN1 ZW10 LTBP3 DNAJB4 MOSPD2 H3-4 SMC4 P3H1 APBB1
TFPI BCL2A1 SACS CTNNAL1 FANCD2 CDKL2 HEMK1 VKORC1 STARD4 USP4 NCAM2 ZNF546 SAE1 MAGED4B KIF18A SLC25A28 OR8B4 MAPRE1 ZNF781 HSPA5 B4GALT6 SMARCC1 ARHGEF9 ZNF738 THBS1
ENTPD4 SLC25A5 PRKCA PQBP1 DZIP1 IGF2BP2 TDO2 KIF5C HCCS RFX5 FKBP2 ITGA4 EDIL3 ZC3H13 COL4A1 MRPS31 ZEB2 ZNF271P BMI1 ELK1 CA13 RNASEH2A HPS3 PURG LAMP2
HMG20A PAPPA DCTN6 GNPDA1 TMPO PLXDC1 PHLDB3 PYGO1 MARCKS SORBS3 ADAMTS12 DAB2 POMP PCDH19 TNIP3 DLGAP4 GYG1 HSF4 ZNF569 QTRT1 MTCP1 SLCO3A1 CLSPN SLC19A3 CLIP3
MAN1A1 CYB5B NAT14 XPO7 DYNLRB1 FUBP1 SPART CRK TFE3 PKN3 QRICH1 TIMM8A QPCTL ODF2 RPL39 SMURF2 MRPS6 TMEM145 ANKRD28 RFWD3 TSR1 BIVM THOC1 GSTO1 TMEFF1
CHD3 POU2F2 IVNS1ABP GZF1 PCBP3 DTX3L PRKCSH PRDX4 TEX10 OR1Q1 TPX2 NME4 UAP1L1 PIN1 SLC25A32 PCOLCE2 NR5A2 B4GALNT1 CENPT ABR FKBP1A NDRG3 PARK7 STAG2 PNKP
SUPT5H ST3GAL2 SPG21 SETMAR ACVR1 CD33 MS4A5 ADAMTS16 LMAN2L LMAN1 RARS2 THAP1 OR4C6 RNF6 IL15 PDIA5 SIPA1 FAM53C SLIT3 RAB11B MAP1LC3B WBP4 BNC2 MAP1A NARS1
KIRREL1 C1QL1 UTS2 TBC1D4 BRS3 TFDP1 GBA3 DDX19A GINS3 UBE2G1 MMP9 PGM3 NPAT LIMS2 ANOS1 PFN1 FANCA PAG1 SLC25A11 VPS18 SNAPC1 CA11 AP1M1 MUS81 CREB5
B3GLCT ENPP2 MTM1 APLP1 OSGEP EMD ACOT9 SLC2A6 OR51F1 MC1R PDLIM1 NDST3 SNCAIP MED14 PCLAF DNAJC11 USP9X CORO6 USP9Y BASP1 HDX LACRT TM2D3 PSIP1 SIX1
NEU1 PLCG1 INTS10 FHL1 ZNF18 WNT2B POLR1E MLLT11 POLD1 WARS1 DIAPH3 ADAMTS14 BTD XRN2 NRM KIF5A TSPAN4 EBNA1BP2 EPHA6 EXOSC2 RAD54B RASL10B IER3IP1 MTHFS PGK1
RRS1 NR3C1 ZIC5 NTN1 TMEM164 ZFYVE1 GRHPR ACTR1A RBM10 SLFN12 TMEM14C ABL2 SUGT1 KIF20A RGS4 PIGB LUZP4 LIG4 DCLK2 NEK3 PTCHD1 POFUT3 DDR2 ARID1A FRMD6
CMTM3 ACAD9 CDH2 ATP6V1B2 ATM SNUPN SACM1L SHQ1 PAX8 HPRT1 RCBTB1 HYAL2 PPIB PHTF1 NDUFB6 ADAM12 SLC6A16 REEP4 HS2ST1 TUBB2A TCEAL6 NRAS DNAJC8 TBCA ADAM9
TIMM22 MRPL39 MTAP PEMT DNAJC15 DYRK1A LMNB1 TNFRSF1A TTC1 HMGCR IER5L CHSY1 CALM1 VPS39 NQO1 TSC22D1 CXCL3 GSDME TNKS ATOH7 SCAND1 ESD SMC2 OR51V1 BPNT2
MCTS1 MGAT5B SALL2 SNX16 TM2D2 MEF2A ZBTB33 METTL3 ALDH18A1 FAM50A TCEAL4 RPAP1 DKK3 SLC10A3 ARID5B BUB1B AXIN2 PTPRG BTN2A2 BBS9 NDUFA1 FKBP14 G3BP1 PCNT HRH1
NOC3L CACNB2 KDELR3 SMAD7 NT5DC2 ZNF266 MTMR8 MRC2 VASH1 FXR1 PSG1 NEK10 CENPK SNRPB2 PJA1 PRPF4 ATP11C SEMA3A GUCY1B1 RAB27B ACTA2 PDZD4 SLC39A10 ARRDC3 ZNF382
CDRT4 MRE11 OR5AK2 ATP8B3 FANCI KMO DGKB COL4A2 SEC31B THOC2 TMEM39B IL21 XYLB ZNF471 RELB APEX2 SYDE1 FNDC5 SNX12 DOCK10 GPATCH3 OPTN QKI PDHA1 NUSAP1
XPC PHF13 TCEAL3 CACNA2D1 C1S HAS2 ZNF512 DPM1 TAF2 PDE3A PIK3C3 UST NIBAN1 OR51B2 GPR176 SULT4A1 NOCT IGFBP3 TMEM67 NUFIP1 MAPDA RHOBTB2 GKN1 GPR137C COMMD4
NR1H4 TLL1 FBXL8 PDE3B ARFGAP1 STX8 TARDBP IFT57 MESD CCDC50 YWHAE PRRX1 OR7G1 ZNF233 USP26 LIF ZWILCH TYK2 HASPIN ANKRD26 ADAMTS15 ATP2B2 DPY19L2P1 ACSL4 GPAT4
ZNF660 MC4R MTHFD1 AKAP10 TUB WDR27 FDFT1 GNRH1 ABHD6 ARMC6 ROBO4 CXXC1 ZEB1 AARS1 HERC4 TUFT1 ACADVL PNMA1 ETHE1 RAD54L PLEKHA4 PIM2 ATG7 MRPL34 UBB
STX2 TRAM2 TGFB1 DMD CKAP2 SLC6A8 MAP4 TRIO YEATS2 MND1 RRAGB KIF23 PLD3 USPL1 GTF2F2 DIS3 SLAIN2 RASA1 DEPDC1B NXN EML3 JRKL ELL2 SNX14 CAND2
PDCD5 AMIGO3 DDAH1 BIRC2 OR52B6 MYO5A AKAP12 CYP7A1 SNX21 BAIAP2L2 NRGN CFL1 WHRN AGPAT5 PRPS1 NIPA2 XRCC4 AP3B1 GRIN2A CNIH2 APC2 P2RX5 UBE2V1 F13B SDC3
OGT RGMB TRMT1 C1GALT1 CTNNB1 SYP KCNK9 LAGE3 HRG POLR1G FAM78A EXT1 FNDC3B ARSK ANP32B ADAM22 MYO9B ANKDD1A PIMREG DUSP21 DTX3 PALM2AKAP2 DEK B9D1 PPWD1
UCHL1 POLG MTIF3 PBRM1 KIF1C FTSJ1 CTSA METTL4 KATNAL2 HSP90AA1 FBXO44 SUV39H2 LYRM2 LAMP1 GNG12 KPNA1 PAK1IP1 LIX1L ILK TPD52L2 TCTN3 STAU1 SCARF2 TIPARP DDX19B
NCAPG EID1 ETS1 CPS1 ELAVL2 OR4D6 RAB39B TSHZ3 EMILIN2 AKT3 ATG4C ATP1B3 NF2 GUCA1C XRCC1 APH1B TRIM35 COPS5 WWP2 COL12A1 MRPL33 SENP3 ZNF529 PDCD1LG2 PCBP4
PLXNC1 DYNC1LI1 MCM4 FUCA2 NUP88 ZNF671 FBXO17 STK3 HORMAD2 MYBL2 BCKDK SEC23A RB1CC1 GUCY1A2 AGTR1 VIRMA TMTC1 CANX KLHDC4 DRG2 MBTPS2 CNTFR PHF21A TMEM44 NLRP11
OLFML2B LCAT CFDP1 TMEM169 RND2 BRCC3 RTL4 THBS4 JPH2 GALT NFKBIZ CLCN5 ZNF576 ZNF532 SLC43A2 RNF167 ZNF503 TGS1 IMPA1 BIN1 FBXO10 DPYSL5 ADPGK TMEM108 TFPI2
MC5R OGFR CELSR3 CKLF CNKSR3 ADGRL3 GPR158 MFAP2 CCDC82 MANBAL RPGRIP1L SUV39H1 PIGU ABHD8 WDR36 ERRFI1 ZNF239 SPCS3 SARM1 CSPG4 PIR SAMHD1 ZNF804A PDCD11 EPB42
LSS BCKDHB EPHA4 BIRC3 SLC6A10P DMRTA1 SLC36A4 RRBP1 TMF1 SLC43A1 DDX27 MEA1 SRFBP1 ZNF232 VCPIP1 OMG ZFX DSN1 TERF1 PDIA3 TUBA1A ATP8B2 ARHGAP11A SCLY ABCC4
ILF3 MTMR1 LRRTM3 MUSK GARIN6 SGO1 SOAT1 KRI1 DNAAF4 NANP YARS1 GART GOLGA8A TCIRG1 UBE2E2 PLXDC2 CLEC4E PLS3 MITF DGKI ZNF462 WASHC2C COQ10A IFNB1 SYNPO
FKBP1C RBBP9 TOPORS PRKDC CHCHD4 UBE4A NUAK2 MRPS28 CKM BMP1 BRSK2 HPS1 OTUD6B DNAJA1 ZZEF1 ERCC1 DPY19L1 NUCB1 ZNF580 NDUFAF1 NDC80 AASDHPPT TWIST1 FKBP10 CTSB
SMYD4 CLN8 KIFAP3 CSTF2 WDR62 SIRT2 SENP7 DPYS ATP6V1D RTTN RSU1 ZNF512B DYNC2I2 MTRF1 LRRC3B GPRASP3 LRRC49 FADS2 CETN2 NR2C2 OPN3 RBMS3 ZNF470 BNIP2 PPRC1
MAGED1 MAN2A1 EXO1 FBXL12 RPP14 DNTTIP1 FGD1 PFN2 PTDSS2 TXNL1 TXNL4A NPAS4 SCML2 STAU2 PHF19 POLR3F LOXL1 NIPSNAP3A ANTXR1 OSR2 PANK2 FADS1 ZNF37A MAP2 ASB9
GOLGA8B CTLA4 PGRMC2 GANAB ZMYM1 AURKA ROM1 HSD3B7 TFAM SEC11A DHX33 HHEX RCN1 ZNF85 MAT2B KIF14 GYPA TUBB1 ZFP90 TWF2 USP1 CASP8AP2 HOXB4 IFT81 NRDC
RAVER2 SLC68A1 SPTAN1 ARHGAP24 DPYD ADNP2 BSND OR5K2 SH2B3 WASF3 UBE2C FKBP3 TRGV3 SMAP1 CLECL1 HEG1 OR8D2 DTNBP1 PALM TRPM7 EXOSC3 ZSWIM7 STAMBPL1 INSM2 GABRB1
MAP3K6 SMS LRRC19 IFNA2 NOL9 CHAF1B GPKOW COQ2 UXT CDH9 NTS MELK IFRD2 CAPZA3 SGCB PLK1 CHAF1A ZNF558 PSMA4 GBE1 IFNAR2 UBE4B AFAP1L2 MAP7D3 OTUD5
CCNE2 ALDH1B1 SLC12A4 SLC35B3 DRAP1 RASSF1 CTNNBL1 ELAC1 PLAUR PRSS23 MDK RXFP1 VEGFC OGFOD1 B4GALT1 MRPL52 KLHL9 JAML CEP57 RASA3 CIAO2A ZNF197 SLC7A9 OSMR MYOC
HYCC1 PLSCR4 ZNF177 PSPH ZNF415 TAF1C CARS2 RFC4 ID3 OR6C1 PLCXD2 GDI1 UTP4 GTPBP8 PLSCR3 MTMR6 SMARCAD1 ISL2 ASB4 DENND2B RFC3 HMGN4 TPM4 ATXN3 DCLRE1C
CWF19L1 EIF2S3 RAB31 TMED6 PPP2R5E DDX53 PBX4 POMT1 CCIN IFI35 PTK7 TRHR CBL ZNF274 SAMD1 ISLR CBR1 AGPAT4 CAV1 DNMT1 ASB7 RTL8B RGS19 DCUN1D5 TM4SF1
CEP135 INTS8 VPS26B AMT RAI14 RNF170 MZF1 PHF20 MICAL2 EHD3 MPP1 YIPF7 EXTL2 NPM3 RAVER1 SNX7 FXYD5 IFT80 OR52E5 SNAPC4 DDX50 CD58

Low expression (2500):
SLC38A1, LGTN, MYD88, GCLC, ITPR3, KIF21A, IAH1, ATP9B, AFTPH, H2BW1, HERC3, ARHGEF10L, SEPTIN9, CAMK2N1, VRK2, GPR148, MANSC1, NT5DC1, OSM, MAP4K3, DPP7, GFI1B, GDF5-AS1, ERN1, STOM,
VDR, CD1E, RNF149, CD300E, FXYD2, IGHV1-69, MGST2, VAMP8, STK38L, PERP, C4BPA, OR2T6, DUSP23, HIVEP3, SHROOM3, BBS2, ASL, NDUFV3, FGD4, AKAP9, RHOD, FBXO3, SLC29A3, LRRC52, OSTF1,
BIRC6, OBP2A, SMARCD2, DYNLT3, HEBP2, HIPK3, CD55, PSMB1, IRF5, TMTC2, OR52M1, NOX4, KRT8, XKR8, S100A16, KRT18, CMAS, KY, PTGFRN, SPAG8, SNX10, OR4F4, KRT38, LENEP, PABIR1,
TMEM127, PHKA1, CCNDBP1, LRBA, LGALS8, ENDOD1, TMCO4, IMMP1L, FADS6, RFFL, CFAP263, ISCU, CGREF1, OSBPL10, KLK2, SERINC2, OXER1, ZNF800, PPP4R3B, GFPT1, HTATIP2, SIGLEC11, SLC30A1, PHETA1, LIPM,
ADGRG1, RIPK4, REM2, ACTRT1, RPL31P10, NFXL1, ADH1A, FGA, PCNX2, SMARCA2, CNKSR1, WASL, ATP9A, RAB40A, IL4, OCIAD2, FBXW4, SNU13, SLC2A11, LGR6, DNAL4, CXCL11, STAMBP, PPM1B, FBXO40,
TMEM61, TTLL12, DSP, PTPN6, ITPKB, ODF1, PRRG4, TMC7, SIGLEC7, MED15, TH, CEACAM7, ZNF99, PEX1, RAB33A, ARHGAP29, GPD2, EEIG1, FRK, MREG, GLUL, NDRG1, VCX2, CCR3, SYTL3,
OR2D3, TEX2, UGT2A3, JPH1, KLHL33, COBLL1, OPN1MW, CRADD, NRIP1, GPR63, HES1, UNC93A, IBSP, PHF2, PRPF40B, DUS1L, KRT7, ORM2, GARIN4, IQCF1, ABTB2, OR10J5, DYNLL2, SPINK6, ETV6,
ATG4D, PDE4DIP, KLHDC7A, B3GNT4, PLEKHG3, CNGB3, DHRS7, ZNF652, FKBP5, PYM1, PKP3, XAGE1B, CDS1, HERC6, BPNT1, GPR4, PPP1R3B, IARS2, OR4N5, TNFSF13B, MRGPRE, S100A7, BAIAP2, NHLRC1, RFPL3S,
ENAM, MAP9, NDUFC1, TRAF3IP2, IGLV9-49, TIGD2, DOK1, KCNK1, FCRLB, LOXL3, SQOR, SHPRH, SLC22A5, AAMP, CLDN4, ETNK1, CREB3L2, RBM44, MPZL2, BAGE2, LPIN3, EPM2AIP1, MS4A1, PSMD5, EPM2A,
TRIM59, SH2D4A, MARVELD3, ARHGEF5, AFF1, GSG1, GPR17, SOX2, ALDH9A1, KRT35, SPANXC, OR2L2, CRYBG1, LRP5L, RGS7BP, HMG20B, CREG1, OR2T1, TAS1R1, KIR3DL1, PPP1R16B, ARHGAP8, LEMD3, PTPRCAP, GCA,
ACRBP, BSX, SLA2, SPRR3, NPM2, GFER, TAS2R3, UGT2B28, VMA22, FBXO16, GNRHR2, NBEA, CHMP4C, DEFB112, GABARAPL1, RAPGEF5, PCDHA8, SRGAP3, GGT2P, SPATA12, ITGA2, DTX1, PRKCZ, NRXN1, UNC5B,
SHC3, NINJ1, TNK1, MICALL2, LILRB2, EMP2, TAFA2, PTPN18, PARD6B, NFIA, MYOZ3, NECTIN1, GAA, TRIM73, ZBTB7B, TSSK2, PDCD2, ASB16, EXPH5, FAM107B, GRIP1, FZD3, FAM25A, UROS, TMEM42,
ADD3, WDR91, STAP2, SSTR5, ACOXL, AQP7, OR51E2, NUBP2, OR6F1, B3GNT2, PNMA5, F2RL1, SUMO4, IL23A, DSPP, SSX7, CCDC116, SPANXN5, ITPR2, MGLL, ASAH2, PTPN7, MYOZ1, DUSP5, NPW,
OPN5, FGD6, PHLDA2, PRKACG, ARRDC4, PDIK1L, APPL2, TMEM117, TAPBPL, MYO1D, KCTD3, TSPAN13, ARHGEF16, HOXA10, NPAS2, SH2D3A, CLCNKB, PPM1K, DGCR6, FRMD3, NTSR2, GNG3, PCP2, SPDYC, SLC5A12,
HSF5, KCNC4, ARF5, MAGEA9, RCAN3, ADH1B, SEC16B, LMTK2, CDCP1, ART4, MYO5B, OR6P1, LRCH4, NSD1, PRSS33, IRF6, WAS, LIMK2, FZD1, CRB3, PRF1, PCDHB11, LILRB4, DIP2B, MCC,
TULP1, ZBTB7C, EMILIN1, FURIN, PDPK1, DYNC1I1, RBP4, NMNAT3, DYNC2LI1, MAP3K1, PCGF1, MPP7, MKS1, PINK1, ASAH2B, IGLV3-9, DMBT1, CCDC57, PRSS3, THEM4, DRC5, PPM1L, NANOS2, SPRR2F, MPL,
EIF4E3, ZXDC, CCT6B, PSKH1, FABP7, ACP1, PLAG1, WDR31, ELMOD2, MED13, SLC25A21, USF3, PHKG1, COX18, TTC7A, ZNF704, RNASE1, SUSD6, KCTD19, EVPL, PLEKHH1, FRMD4B, RDM1, RNF133, MID2,
SLC44A3, SYTL1, TMEM134, COG5, ARHGAP27, APOC1, LRRC26, PPP3R2, KRT6B, FUT1, KCNE2, NOS1AP, PLEKHA7, MAST4, HIP1R, GOLGA4, TPSG1, CFAP65, TENT5B, SFTPD, ELOB, RTKN, C4A, LMTK3, LCE1E,
OR10K2, TMEM106B, TSPAN14, COMMD7, GABRA6, BHMT, GALNT3, CTDSP1, TEAD3, RNF141, NUDT13, SLC9A4, BMP15, SSX9P, RABGGTA, CRYBB2, CXXC5, CDKN1A, EPS8L2, HR, UNC50, ZBTB41, CALCA, CHRNB2, VCY,
LIMCH1, TNNC2, TCEAL8, VSIG4, RGS17, KIAA0040, CYP3A7, IMPA2, AIFM2, SECISBP2, STOML1, CEP350, RNF41, TRAF4, ZNF205, SND1, PCP4, CRIPTO, F5, SELENOW, SLC30A2, KLHL28, IGFBP1, NR4A2, FAM107A,
ESPN, SEC24B, FAM27E5, FMO2, AP1B1, DNAJB9, ADGRE5, OR4F5, TNFRSF10A, GGT1, DNPEP, SIX6, LILRB1, SSTR1, CKMT1B, YTHDC1, RB1, SERPINA12, KRTAP21-2, RBM20, MIPOL1, NUDT16L1, SLC19A2, CLMN, TAFA5,
PGLYRP2, SLC16A11, TRGV11, LRTM2, LDLRAD1, TMEM63B, TBC1D10A, CHN2, HYCC2, CRH, ADAM15, EGFL7, MYLIP, ZNF488, RSPH3, CCNT2, CNPY1, ZNF705A, FILIP1L, TMEM79, CSTA, STX1A, CCKBR, PKP2, CPN2,
ADSS2, PHEX, INPP5A, SLFNL1, ZNF165, MYO6, CPNE5, GIMAP7, PPTC7, FOXD4L3, ZBTB39, AP1S3, CDKN2D, VMO1, TMCC1, SLC37A1, MTUS1, TAS2R5, GRK2, RTN4R, MIDN, P2RY8, PPP1R15B, HYDIN, ANXA3

Gene set: BT549
